Gene set: ADSS
Species: Homo sapiens
Database: Harmonizome dataset Pathway Commons Protein-Protein Interactions
Description: adenylosuccinate synthase. This gene encodes the enzyme adenylosuccinate synthetase which catalyzes the first committed step in the conversion of inosine monophosphate to adenosine monophosphate. A pseudogene of this gene is found on chromosome 17.[provided by RefSeq, Nov 2010] (NCBI Entrez Gene Database, 159)
Link: http://www.ncbi.nlm.nih.gov/gene/159
Set type: interacting protein
Association: protein-protein associations from low-throughput or high-throughput protein-protein interaction data
Measurement: association by data aggregation

Genes (29):
- THOP1 (thimet oligopeptidase 1)
- ATG10 (autophagy related 10)
- SGTA (small glutamine rich tetratricopeptide repeat co-chaperone alpha)
- MAPK14 (mitogen-activated protein kinase 14)
- WDR1 (WD repeat domain 1)
- HLA-B (major histocompatibility complex, class I, B)
- IDH1 (isocitrate dehydrogenase (NADP(+)) 1)
- SMYD1 (SET and MYND domain containing 1)
- HSPE1 (heat shock protein family E (Hsp10) member 1)
- CUL3 (cullin 3)
- CHMP4A (charged multivesicular body protein 4A)
- ANXA6 (annexin A6)
- OXCT1 (3-oxoacid CoA-transferase 1)
- CHRAC1 (chromatin accessibility complex subunit 1)
- RNH1 (ribonuclease/angiogenin inhibitor 1)
- RBBP7 (RB binding protein 7, chromatin remodeling factor)
- KYNU (kynureninase)
- DCK (deoxycytidine kinase)
- SUMO2 (small ubiquitin like modifier 2)
- IKBKE (inhibitor of nuclear factor kappa B kinase subunit epsilon)
- CBX3 (chromobox 3)
- PDIA3 (protein disulfide isomerase family A member 3)
- HNF4A (hepatocyte nuclear factor 4 alpha)
- TALDO1 (transaldolase 1)
- ACTA1 (actin alpha 1, skeletal muscle)
- FDPS (farnesyl diphosphate synthase)
- PTMS (parathymosin)
- UBC (ubiquitin C)
- GSR (glutathione-disulfide reductase)
